# peroxisome biogenesis disorder 3B

Organism: Xenopus tropicalis
Source: Alliance of Genome Resources disease annotations
Evidence codes: IEA electronic annotation

A peroxisome biogenesis disorder that has material basis in homozygous or compound heterozygous mutation in the PEX12 gene on chromosome 17.

Associated genes (1):
- pex12 (peroxisomal biogenesis factor 12): implicated via orthology, IEA based on PEX12 (Hsa)

Identifier: DOID:0081241
Synonyms: PDB3B; Peroxisomal Biogenesis Disorder 3B; PEROXISOME BIOGENESIS DISORDER TYPE 3B
Parent terms: is a autosomal recessive disease; is a peroxisomal biogenesis disorder
